# Rac protein signal transduction

Organism: Bos taurus
Source: Gene Ontology annotations
Aspect: biological process
Evidence codes: IBA biological aspect of ancestor; IEA electronic annotation; ISS sequence or structural similarity

An intracellular signaling cassette in which a small monomeric GTPase of the Rac subfamily relays a signal.

Genes annotated directly (4):
- AIF1 (allograft inflammatory factor 1): involved in, ISS
- GARRE1 (granule associated Rac and RHOG effector 1): involved in, IBA; IEA
- NISCH (nischarin): involved in, IBA
- RAC1 (Rac family small GTPase 1): involved in, IEA; IBA

Genes annotated directly: involved in, IEA (4):
EPS8, DOCK5, CYFIP1, NCKAP1

Identifier: GO:0016601
Synonyms: Rac mediated signal transduction
Parent terms: is a small GTPase-mediated signal transduction
